determination of adult lifespan
Danio rerio, Gene Ontology annotations

The pathways that regulate the duration of the adult phase of the life-cycle of an animal.

Identifier: GO:0008340
Parent terms: is a multicellular organismal process
Aspect: biological process
Evidence codes: IMP mutant phenotype

Genes annotated directly (1):
- acd (ACD shelterin complex subunit and telomerase recruitment factor): acts upstream of or within, IMP PMID:35667242
